Organism: Mus musculus
Source: Rat Genome Database disease ontology annotations
Further genes annotated only to more specific terms: 473
Evidence codes: EXP inferred from experiment; IAGP association of genotype and phenotype; IDA direct assay; IEP expression pattern; IGI genetic interaction; IMP mutant phenotype; ISO sequence orthology

Genes annotated directly (100):
- Abca4 (ATP-binding cassette, sub-family A member 4): IMP PMID:19553623; ISO from ClinVar PMID:10090887; ISO PMID:22661473
- Acsl3 (acyl-CoA synthetase long-chain family member 3): ISO PMID:34781030
- Acvr1c (activin A receptor, type IC): ISO PMID:29713904
- Ahi1 (Abelson helper integration site 1): ISO from CTD PMID:20081859
- Arg2 (arginase type II): ISO from CTD PMID:30618589
- Asns (asparagine synthetase): ISO PMID:29713904
- Atg7 (autophagy related 7): exacerbates, IMP PMID:23341467
- Bard1 (BRCA1 associated RING domain 1): ISO PMID:29713904
- Bax (BCL2-associated X protein): ISO PMID:24166353
- Bbs4 (Bardet-Biedl syndrome 4): severity, IGI PMID:23943788
- Bcl2 (B cell leukemia/lymphoma 2): ISO PMID:24166353; ISO from CTD PMID:8692941 | treatment, ISO PMID:10704489
- Bdnf (brain derived neurotrophic factor): IMP PMID:12764104; IMP PMID:17525224 | treatment, IDA PMID:16123443; ISO PMID:12454046
- C3 (complement component 3): ISO PMID:21467172; ISO PMID:21571681
- Card9 (caspase recruitment domain family, member 9): ISO PMID:29713904
- Ccdc66 (coiled-coil domain containing 66): ISO from OMIA PMID:17327822
- Ccl2 (C-C motif chemokine ligand 2): ISO from CTD PMID:20361964
- Ccl7 (C-C motif chemokine ligand 7): IEP PMID:16270028
- Ccr2 (C-C motif chemokine receptor 2): IMP PMID:23022404
- Cdkn1a (cyclin dependent kinase inhibitor 1A): ISO PMID:29713904
- Cep290 (centrosomal protein 290): IAGP PMID:16632484 | onset, IGI PMID:26936822
- Cfb (complement factor B): treatment, ISO PMID:21467172
- Cfh (complement component factor h): ISO PMID:21467172
- Clcn7 (chloride channel, voltage-sensitive 7): IMP PMID:11207362
- Clu (clusterin): treatment, ISO PMID:18085470
- Cnnm4 (cyclin M4): ISO from ClinVar PMID:25741868
- Cp (ceruloplasmin): ISO from CTD PMID:12572680
- Crh (corticotropin releasing hormone): ISO PMID:29713904
- Crx (cone-rod homeobox): ISO from CTD PMID:9792858
- Crygc (crystallin, gamma C): ISO PMID:16602829
- Cwc27 (CWC27 spliceosome-associated protein): ISO from ClinVar PMID:25741868
- Cx3cr1 (C-X3-C motif chemokine receptor 1): IMP PMID:22545116; ISO from CTD PMID:20361964
- Dmd (dystrophin, muscular dystrophy): disease progression, ISO PMID:10359335
- Edn1 (endothelin 1): IEP PMID:16129094; IMP PMID:22729434
- Epo (erythropoietin): treatment, IMP PMID:21421996
- Esr2 (estrogen receptor 2 (beta)): IMP PMID:19799898
- Fcgr1 (Fc receptor, IgG, high affinity I): ISO PMID:29713904
- Fscn2 (fascin actin-bundling protein 2): IAGP from MouseDO
- Gdnf (glial cell line derived neurotrophic factor): ISO from CTD PMID:17935603
- Gli3 (GLI-Kruppel family member GLI3): ISO from ClinVar PMID:25741868
- Gpr179 (G protein-coupled receptor 179): ISO from ClinVar PMID:22325361
- Gpx4 (glutathione peroxidase 4): ISO PMID:34781030
- Gucy2f (guanylate cyclase 2f): IEP PMID:15718098
- Hadhb (hydroxyacyl-CoA dehydrogenase trifunctional multienzyme complex subunit beta): ISO from ClinVar PMID:25741868
- Hdac4 (histone deacetylase 4): treatment, ISO PMID:19131628
- Hfe (homeostatic iron regulator): IMP PMID:19715555
- Hgf (hepatocyte growth factor): treatment, ISO PMID:15505072
- Ift172 (intraflagellar transport 172): IAGP from MouseDO
- Ift80 (intraflagellar transport 80): ISO from CTD PMID:17468754
- Il6st (interleukin 6 signal transducer): IMP PMID:19948961
- Impdh1 (inosine monophosphate dehydrogenase 1): IEP PMID:11875049; IMP PMID:14981049
- Inhba (inhibin beta-A): ISO PMID:29713904
- Kcnh8 (potassium voltage-gated channel, subfamily H (eag-related), member 8): ISO PMID:29713904
- Kcnj10 (potassium inwardly-rectifying channel, subfamily J, member 10): ISO PMID:22055109
- Lck (lck proto-oncogene, Src family tyrosine kinase): ISO PMID:29713904
- Lcn2 (lipocalin 2): ameliorates, ISO PMID:30574656 | exacerbates, ISO PMID:30574656
- Mertk (MER proto-oncogene tyrosine kinase): treatment, ISO PMID:11592982
- Mfrp (membrane frizzled-related protein): IAGP PMID:12140190 | treatment, IDA PMID:22142163
- Mt1 (metallothionein 1): IEP PMID:23132798
- Mt2 (metallothionein 2): IEP PMID:23132798
- Mt3 (metallothionein 3): IEP PMID:23132798; IMP PMID:23132798
- Myrf (myelin regulatory factor): IMP PMID:31048900
- Nmnat1 (nicotinamide nucleotide adenylyltransferase 1): IAGP from MouseDO; ISO from ClinVar PMID:20301475; ISO from CTD PMID:22842230
- Nos3 (nitric oxide synthase 3, endothelial cell): ISO PMID:16209285 | treatment, ISO PMID:16209285
- Nrl (neural retina leucine zipper gene): ISO from CTD PMID:15591106
- Ntf5 (neurotrophin 5): EXP from CTD PMID:34045544
- Oca2 (oculocutaneous albinism II): ISO from ClinVar PMID:10905897
- Ofd1 (OFD1, centriole and centriolar satellite protein): ISO PMID:27196396
- Optn (optineurin): IMP PMID:20388642
- Pak3 (p21 (RAC1) activated kinase 3): IEP PMID:16505058
- Pak4 (p21 (RAC1) activated kinase 4): IEP PMID:16505058
- Pde6b (phosphodiesterase 6B, cGMP, rod receptor, beta polypeptide): IAGP from MouseDO; ISO from CTD PMID:16123450
- Pf4 (platelet factor 4): ISO PMID:29713904
- Phlda1 (pleckstrin homology like domain, family A, member 1): ISO PMID:29713904
- Pkd2 (polycystin 2, transient receptor potential cation channel): ISO PMID:16943309
- Prnp (prion protein): ISO PMID:34781030
- Prph2 (peripherin 2): IDA PMID:10888879; IMP PMID:2918924; ISO PMID:18050133; 2 more
- Ptprc (protein tyrosine phosphatase receptor type C): ISO PMID:29713904
- Rd3: IAGP PMID:17186464; ISO PMID:17186464
- Rdh12 (retinol dehydrogenase 12): ISO from CTD PMID:16269441
- Rere (arginine glutamic acid dipeptide (RE) repeats): IMP PMID:33742727
- Rho (rhodopsin): IMP PMID:17525223; ISO from CTD PMID:27233447
- Ripk3 (receptor-interacting serine-threonine kinase 3): IMP PMID:23954861
- Rom1 (rod outer segment membrane protein 1): IMP PMID:10802659
- Rpe65: ISO from CTD PMID:24849605
- Rpgr (retinitis pigmentosa GTPase regulator): IMP PMID:15671266; ISO from ClinVar PMID:10932196; ISO from CTD PMID:19430481
- Rpgrip1l (Rpgrip1-like): ISO from CTD PMID:19430481
- Saxo6 (stabilizer of axonemal microtubules 6): IAGP from MouseDO
- Serpinf1 (serine (or cysteine) peptidase inhibitor, clade F, member 1): treatment, ISO PMID:10600408
- Sh3rf1 (SH3 domain containing ring finger 1): ISO PMID:29713904
- Slc1a1 (solute carrier family 1 (neuronal/epithelial high affinity glutamate transporter, system Xag), member 1): ISO from CTD PMID:28703795
- Slc4a3 (solute carrier family 4 (anion exchanger), member 3): ISO from OMIA PMID:21738669
- Slc6a6 (solute carrier family 6 (neurotransmitter transporter, taurine), member 6): ISO from ClinVar PMID:25741868
- Sod1 (superoxide dismutase 1, soluble): ISO from CTD PMID:16741961
- Sox2 (SRY (sex determining region Y)-box 2): ISO PMID:31933849
- Stk38l (serine/threonine kinase 38 like): ISO from OMIA PMID:10409424
- Tbx5 (T-box 5): ISO PMID:29713904
- Tfpi2 (tissue factor pathway inhibitor 2): ISO PMID:15184935
- Ttc8 (tetratricopeptide repeat domain 8): ISO from OMIA PMID:22065099
- Vdr (vitamin D (1,25-dihydroxyvitamin D3) receptor): ISO PMID:29713904
- Wdr36 (WD repeat domain 36): IMP PMID:20631153

Disease: retinal degeneration
A retinal disease that is characterized by deterioration of the retina caused by the progressive and eventual death of the cells of the retina.
Identifier: DOID:8466
Synonyms: degeneration of retina; retina degeneration; retinal degenerations
Parent terms: is a retinal disease; is a eye degenerative disease
Child terms with annotated genes: Bietti crystalline corneoretinal dystrophy (3); infantile cerebellar-retinal degeneration (2); late-onset retinal degeneration (4); Senior-Loken syndrome 7 (1); Zeitz-Han retinal dystrophy (1); enhanced S-cone syndrome (3); hereditary spastic paraplegia 15 (1); Joubert syndrome 4 (3); Sveinsson chorioretinal atrophy (2); pigmented paravenous chorioretinal atrophy (1); snowflake vitreoretinal degeneration (1); retinitis pigmentosa (262); peripheral retinal degeneration (2); retinal drusen (3); macular degeneration (161); retinoschisis (4); fundus dystrophy (428); High Myopia with Cataract and Vitreoretinal Degeneration (1); Hyaloideoretinal Degeneration of Wagner (2); Choroideremia (3)
